Organism: Mus musculus (genes given as human orthologs)
Source: Harmonizome dataset Allen Brain Atlas Adult Mouse Brain Tissue Gene Expression Profiles
Set type: tissue
Association: gene-tissue associations by differential expression of gene across tissues
Measurement: gene expression by in situ hybridization

High expression (596):
COL4A2, BNIPL, GREM2, LRRC43, PPRC1, SLC35F3, NCAPH2, UCN, RIT2, CHPF2, CASTOR2, WWP2, SPIN4, GALC, TMEM179, UBAP2, MCRIP1, LHX4, TMEM126A, POSTN, SNX5, RCAN3, HSPE1, SPINDOC, PFKFB1,
FAM3C, GFRA1, KCNK9, CRYBA2, ZNF652, SNX6, AP3B2, TTC39B, SCOC, SCGB3A2, PADI4, NAP1L3, HYCC2, PTBP2, CHDH, MON1B, ZBTB2, HEXD, SCRIB, XCR1, FH, KIF3A, CERT1, ACLY, XRCC3,
SLC35E3, RPS17, SLC39A7, HCAR2, PSMB1, SH2D7, TMX3, DUS2, ASPSCR1, LIMK1, SLC13A2, PCDH11X, PPP1R3D, POPDC1, SLC6A4, LAMTOR3, MRPL54, GRINA, TSTD1, SS18, RUNX2, PCDHAC1, EXOC1, RAB11A, SNAPC1,
VAPB, ADAM2, SLC25A53, CKLF, TLE2, AKR1B1, LRRC24, GHSR, CACNG1, SH2D3C, DMP1, COLGALT1, TM4SF1, GNS, TARDBP, MED21, HK1, CD36, BBS4, SLX4IP, RBPJ, TRMT112, SPOPL, STC2, CDADC1,
EN1, ATG5, MAP2K3, RB1CC1, KRTDAP, TREM1, HDAC3, EYA1, ZNF665, TMEM33, ROPN1L, CCNE1, FREY1, CDR2L, ITFG1, SNX3, MIS18BP1, ASCC1, ZCCHC17, SERINC1, ICMT, EPHB4, KLF11, FXR1, RHBG,
COQ6, SLC17A8, ACTL6A, IQCJ, BICD2, ABCB10, SNRPN, NUP214, APEH, NPLOC4, RECQL5, DOHH, ACP6, HCRTR1, MAPT, ERH, LSR, ZNF274, MRPL35, GMPPA, PATL2, ATRAID, MANBA, CUBN, AP3M1,
FERMT2, MINAR2, NOP58, GEM, PIM2, AKAP8, CTHRC1, RAB9A, SPG11, TMX1, ZFP2, PPARGC1B, UBA2, PBDC1, ARFGEF2, CLSTN3, CLTC, KDM2A, TMEM126B, TSPAN12, GPKOW, MEI1, AP2A1, SLCO6A1, RETREG2,
ATP5F1C, IFT52, USE1, UQCR10, ZBBX, RRAGB, STAU2, GRK2, NUDT11, POLL, MROH6, DGKQ, AP3B1, ZSWIM8, PEG3, VPS18, ZNF266, PPM1A, TSPAN6, IDH3G, CCAR2, CDHR2, PBLD, FAM8A1, PALM2AKAP2,
PPP1R3F, BPNT1, SIRT4, KCNK7, CCDC66, UBQLN4, CORIN, PAWR, PPTC7, GSPT2, AGO2, NSMAF, LIPH, AMN1, PDCD2, CACYBP, NRG3, BIN3, JKAMP, ASCL1, UQCRC1, ADH1C, RTN3, CHUK, PCNP,
SDF2, PGRMC2, USF3, ADAMTS3, PRKN, CDHR4, HES2, WDR54, EPAS1, SLC35A4, SLC9B2, AASDHPPT, GSTM3, URM1, GMPS, CPA5, RHBDD1, NSUN3, GNPTAB, NOP10, SLC4A3, DCLRE1A, CHAT, ORC2, ANKRD24,
CD164L2, TBCE, MS4A8, INTS2, KATNA1, VKORC1L1, NBR1, ADAMTS10, PACRG, FAM193A, IDUA, BAP1, OR6K2, MORF4L2, ASL, ZNF410, KRT12, SLC22A23, BICD1, COX4I1, PCDHA3, PPT2, GLYR1, CLPP, CIC,
MXD1, NDUFC1, HSPA4L, EDIL3, DDX49, CTTN, TMEM106A, SPACA9, NFKBIL1, AMPD3, MGAT4C, CCL28, ITSN2, SLC5A7, SRSF10, SLC2A4, SOCS3, TBCD, NCBP2, C7orf25, RTL8B, AP3S2, TAB1, RTF1, PSMB2,
WRNIP1, PDE3A, GOT1, VPS33B, ARHGEF6, PSME1, PMEPA1, CD46, TSPYL4, SET, JAK1, BRF2, SCG5, MTR, YARS2, PMVK, VPS29, STX3, GPX5, MAP6, TANGO6, SLC37A4, MECR, XK, FIGN,
CDC14B, AICDA, ZFP3, PSMA5, FAM149A, LRPAP1, TFE3, OGDHL, NEUROG1, HELT, IKZF4, DRG2, PLEKHG4, CPSF1, HDAC6, NMRK2, SETX, SPPL2C, CRAT, CCDC120, OSBPL9, SEMA3D, MAP4K2, EIF3H, SOX15,
SNRPD2, RPA2, UGDH, RHBDD2, ANTKMT, TRMT2B, CDH22, ENY2, VPS36, TRAPPC3, PARP4, MINPP1, TAAR5, DDC, TTC39A, PSMA6, PLA2G6, SLC18A2, LONP2, RPAP1, ANTXR1, MYOM3, MRPL57, OR4E2, ZMAT3,
PAK3, OSCP1, MYBPH, RIMKLB, MTPAP, CYP51A1, MAP1S, GOT2, LIMS2, CLDN7, GCH1, RAPGEF6, IRAK3, EOGT, KLHL7, ZW10, AMTN, FRMD4A, ACACB, DENND4B, COX7A2L, TARBP2, NT5C3A, AKR7A2, ORAI1,
PDCL3, ACTR10, DECR2, SEMA6C, KIF2A, GPR174, GIGYF1, DRC11, RASSF1, FAAP20, GLB1, TPP2, RAB34, ANKRD55, LRRC47, FOXA2, WDR74, IL1RN, LRRCC1, CREBRF, OPRL1, TSPAN3, C2CD2, UBE2J1, UBAP1,
PODXL2, TMEM39A, HYOU1, APBB3, GPALPP1, CARMIL3, ZBTB11, SGPL1, CBFA2T2, IPO9, SEPTIN2, SLC45A1, TRIM10, ATG9B, MSTO1, PDGFRL, NDC80, ZDHHC20, OR11L1, COMMD2, SUSD2, ZNF454, EIF4B, LAMP3, USP48,
IL4I1, ZUP1, ATG2B, PHLPP2, CASP8, CGREF1, LGALS1, PCBP4, TPH2, SFN, ZBTB7B, FAM120B, COA3, C19orf44, GLRX, HADHB, VPS52, TMEM67, NIPSNAP2, SYP, ZNF426, CLNK, IER3IP1, KCNJ14, ASNSD1,
UQCRFS1, PFKFB2, CCDC89, RNF170, CCT3, TMEM260, VMO1, SYNC, TRPA1, TNS1, DDX55, DLL1, TMEM185A, SF3B2, ATG16L2, NDUFAF5, RFX7, FLT3LG, CD72, EXOC5, RRM2B, PKMYT1, TSPYL5, PDCD6, ASB1,
MAPK13, COL4A6, ANO4, HPS1, LGALS3BP, FTMT, RBM41, TXN, RUFY2, LDHD, BMERB1, EPS15L1, TRAPPC4, SAMM50, STX18, TRAP1, TP53, CHAF1B, PHAF1, MARK4, RLIM, MRPL11, SCRN3, ARL2BP, HSPB8,
DNM1L, GSTO2, MIF4GD, TM4SF20, CIDEB, SBDS, CFI, LEFTY2, PPP1R10, LRP1B, VPS26A, IQCK, CHODL, NRBP1, TRIM16, PKD1L2, CXCL2, HINT2, NTRK3, TH, TTC38, PRSS12, GATAD1, COPS3, COPS5,
XCL1, HIF1A, ARHGAP12, SRP19, ARL14, TUBGCP3, EMC9, APOC2, PDSS2, ZPR1, PTP4A2, LRFN2, NOVA1, ANKRD13D, MAP1B, NFYA, CEP20, DTNA, PTGR2, PHB1, PAK1IP1, ARFGEF1, LETM1, CNTRL, FLNB,
CDK10, NDUFC2, PDCD6IP, RAG2, IL6ST, TPT1, LTAP1, HTR1A, PPP2R1A, LAD1, BSDC1, GP2, IRX2, COPS6, TM2D3, RASSF8, C18orf54, NANOG, ACSF3, METTL4, ATG12

Low expression (535):
CDKL3, SASH1, INF2, ATP6V0D2, LLPH, PRX, ITK, SLC3A2, PRKD3, RAPGEF3, ATXN1, PARD3B, TBR1, MOCS3, PODN, EMCN, SLC25A30, GLRX2, WDR41, STARD8, NPPC, HYCC1, MARK2, GGH, RADX,
TIAM2, LARP4B, SP6, CYP1B1, CYP4A22, COMMD1, OR4D5, ESCO2, PABPC1, SLK, ZCCHC3, SAMD8, SLC4A11, MFAP4, DPEP1, LARP7, POLR1F, TTC9B, CD7, CLIP1, DZIP1L, SYNGR4, RBM28, CCHCR1, OR13J1,
SERPINA10, ERRFI1, LCN12, PWWP2B, FGF8, KLF10, KIF3B, FTSJ1, ELOVL4, ING4, SYCP1, THAP11, TGM1, IL24, FBP1, MYLK4, OOSP2, FAP, ROR2, SMPX, TLCD3A, FOXR1, QRFP, XKR7, CXCR3,
FAIM, SYCP2, ITGA5, BCL9L, CETN2, SP7, LAMC3, TEX55, B4GALT2, MRPL33, CCDC12, MINDY2, RPUSD4, ITPRIPL1, MMP23B, A3GALT2, C1QA, HLF, GLI2, CALML4, IL17RD, U2SURP, SELENOS, HOXB9, SELENBP1,
TAS2R39, HEYL, MRTFB, RBMX2, PROKR2, CIZ1, TUBAL3, CABP2, MYOC, NUDT9, ACOT9, PTN, CERS6, NUMB, RBM20, HPSE, SDR42E1, C5orf47, ATL2, CORO1A, RNF133, USP1, DNAH8, ISG15, PTGR1,
UMOD, RNF182, ATXN7L2, PLAG1, CREB3L4, GAPDHS, C11orf86, RIPOR3, NFIA, ANKRD40, WWC1, C11orf91, FAM162B, RAP2B, LIMD2, SLC25A45, RAB5IF, XDH, BRPF3, GPR88, SOX30, LYRM2, NMT2, GBP4, CCL20,
SPATA19, MFAP1, POU4F2, ISX, REEP6, THRSP, GCAT, ZNF567, ALOX5AP, MPZL2, CFAP52, NLRX1, CLEC6A, TOB2, PHYHIP, CUZD1, TUFT1, HTR3B, DDX50, PCDHB15, GPR143, C1orf53, TAOK3, ZCCHC8, IFT57,
PI15, BRS3, CDC40, ARID3A, KIF17, TDRD3, SOST, CXCR6, NASP, ACBD7, PIGH, NEUROD2, CCDC9B, ISM1, CELF5, TNS4, LCN8, STRA6, EEPD1, FETUB, DNASE2B, CLBA1, ADGRG7, KPLCE, TAAR2,
GPR15, C9orf152, TERT, ANKAR, FABP4, NKAIN3, GATB, IL17RA, KLHL28, TBX15, DIRAS2, FAABTP, SMCR8, OPLAH, TNFSF4, WDR19, S100A5, CCNB1, SLC17A5, TENM4, WDR43, MYBL2, SERINC2, AK9, DGKI,
RGS20, MATN2, RSPH6A, RNF220, RBP3, TIPE2, NAALAD2, INAVA, NMI, CYP4F12, UBE2B, ETV1, CCDC182, SEPHS2, LEFTY1, SSC5D, ORC1, SLC44A1, DAZ2, SMIM19, FAF1, TAS1R2, NKAPL, DEPTOR, SULT1B1,
FHIP1A, ERI2, C8orf74, MTA2, VRK2, FGFBP3, TMEM37, PLCH2, FADD, NOC2L, ADAMTSL1, ARPP19, BHLHA9, XRCC2, NXNL2, TP53I11, SORCS2, PBX1, MMP2, KNTC1, LIPN, FAM161B, HTR7, OR51A7, GPR22,
FAM151B, SLC26A4, FITM1, AMDHD2, TNNT1, CDK19, VEGFC, PIERCE2, ARSJ, REEP3, GSDMD, MEGF6, SLC13A4, POC5, TNFRSF1A, RAB19, TMEM42, POLR3C, CDHR1, LXN, DDN, FAM221A, VCPIP1, PXMP2, KLHL12,
VNN1, UBA7, GYPC, TAF5L, FCMR, PPP1R3C, C1orf198, ITPKA, GK, PFN3, DUSP13B, COXFA4L3, ANKRD33B, GIT1, RBP1, PTGIS, DELE1, MRPS21, MAGEB18, POLA1, CENPL, ZBTB44, CYB5D2, CITED2, SPC24,
TLR6, SLC16A7, CCDC159, B9D1, CFAP126, CPED1, TMEM150B, EIF2AK1, CCDC8, SHB, RASAL3, TPK1, SIGLEC10, GCC2, COL1A1, KCTD21, DPP7, CTDNEP1, CETN1, MIER2, ZNF282, TRPM8, FABP2, CASS4, DUOXA2,
SEC14L3, DNAJB11, PRMT6, CATSPERD, APBB1IP, DCUN1D3, STARD6, IFT43, RAB40B, OC90, TRIM38, WDR62, AK3, F11R, MTMR2, CCDC106, SDHAF2, YIPF4, UCK2, JAZF1, LRRC66, KLC3, HIP1, MICAL2, SMARCE1,
MEF2A, DYDC1, TMEM247, NOTUM, FKBP5, GGT6, WDR76, PIRT, THAP7, PPP1R26, ZNF367, LOC100129520, KAT6A, KCND1, CCL11, FXN, TMEM253, LAMA5, ZNF14, C16orf86, EDARADD, NCS1, OPTC, CD5, C1QTNF2,
PLPP4, DLX4, NEURL4, CCR1, LMO2, ECM2, LMCD1, PHKG1, RNASE4, CEP76, TEK, NMUR1, CDC20, RDH16, ZNF322, BRD2, UBE2W, LPAR4, HFE, ASB9, WDR73, MMRN1, HOXC10, C8orf33, ESS2,
SH2D4A, CLN6, RCC2, ERCC4, TMEM132D, GPR152, ACSS3, ACE2, TXLNB, LPIN3, INSM1, CHRAC1, CFAP276, INTS6L, C3, ACOT1, RAI2, TREH, GCNT1, TRPV4, TRDN, TMEM234, CD28, TEX12, CDC26,
DHDH, ATP6V1F, SLC26A11, TRMT10C, TAB2, CASTOR1, CDX4, BRME1, BAIAP2L1, IDO2, NCKAP1L, THEM5, TSSK4, MYBPC3, DSC1, SF3B3, GUCA1B, CCDC80, SPATA32, PDE1C, MAIP1, ARHGEF26, KCNRG, SPATA2L, FAF2,
METTL15, H2AZ2, AMBRA1, NFXL1, KRT76, VWDE, GPR137C, FBXL20, RFX2, SP8, CACNB4, ZGRF1, IZUMO1, CCR10, ACP2, SLC30A2, PTK2B, POFUT1, SLC7A6, XPA, MFSD8, NPR1, AUNIP, CRB2, SORBS2,
SCARF2, ACSS1, PLXND1, APOL6, KCNK5, RPP40, TEX2, MIDN, METTL3, MAX, ABHD2, ARFRP1, EFNA3, UHRF2, COL5A1, ATP7A, POGK, PXDN, CRTC1, IL17B, TMT1B, OPA1, P2RY12, KDF1, ZBTB24,
PPP1CA, MERTK, PPP2R2C, RBPJL, BRIX1, CYRIA, CCPG1, PPP1R3G, FNDC3B, AP3S1

Gene set: oculomotor nucleus, Edinger-Westphal subnucleus
